Compound: SB 206553
Species: Homo sapiens
Database: DGIdb

Targets (14):
- MPHOSPH8 (M-phase phosphoprotein 8): DTC
- NPC1 (NPC intracellular cholesterol transporter 1): DTC
- HTR2C (5-hydroxytryptamine receptor 2C): inhibitor; GuideToPharmacology
- HTR2B (5-hydroxytryptamine receptor 2B): inhibitor; GuideToPharmacology
- THPO (thrombopoietin): DTC
- EHMT2 (euchromatic histone lysine methyltransferase 2): DTC
- TP53 (tumor protein p53): DTC
- CYP1A2 (cytochrome P450 family 1 subfamily A member 2): DTC
- CYP3A4 (cytochrome P450 family 3 subfamily A member 4): DTC
- HTR2A (5-hydroxytryptamine receptor 2A): inhibitor; GuideToPharmacology
- KDM4E (lysine demethylase 4E): DTC
- RAB9A (RAB9A, member RAS oncogene family): DTC
- CBX1 (chromobox 1): DTC
- PKM (pyruvate kinase M1/2): DTC
